Organism: Homo sapiens
Source: ChEA3 tissue library, brain
Content: genes co-expressed with the factor in samples of this tissue

Co-expressed genes (300):
FBXO32, FBLN5, OR2M3, TRPC1, MYLKP1, DTHD1, RPS3AP50, NPAS4, PLCL2, PDE4D, BTBD18, CTD-2105E13.6, GRIN2B, RANBP10, AC133644.3, CACNA1C, PGM2L1, SPTAN1, STUM, KRT75, LONRF2, PTGS2, EGR3, IGSF9B, CERS6,
CTD-2146O16.1, HYDIN, LRRC7, NLRP1, SLITRK6, FOSB, SATB2, CP, NTRK2, NBEA, SMARCA2, CDHR5, GRM7, FLRT2, SORBS1, MEGF8, TC2N, PCLO, PCDHGA3, C4B_2, PKNOX2, AP000769.1, PLXNA4, PDE3A, CPNE4,
UBR4, SIK2, LRP1, AJAP1, LSAMP, ZDBF2, SERTM1, CHL1, SPANXN1, ATXN1, KIF1B, CACNA1E, GALNT8, TRPC5, SYNGAP1, DCLK1, RIMBP2, ABLIM2, LDLRAD4, DYNC1H1, RP1-161N10.1, DLG5, NAV2, ARHGEF12, PRR9,
HIVEP2, GRIK4, ARC, PBXIP1, SORCS3, TMEM178B, CMTM4, NTRK3, CSRNP3, EPHA6, KMT2D, TSPYL2, KCNMA1, HECTD4, AC026369.1, CPEB2, TNIK, SIAE, NFASC, FUT9, VWA3A, DLG2, IMPDH1P11, GRIK2, CACNA2D1,
C4orf50, FOSL2, ANK3, ATRN, SHANK2, KALRN, HERC1, PDE4B, CNTN3, KCNH5, EGR4, PPFIA2, ASTN1, WWC1, NEGR1, DGKI, M1AP, PLPPR4, DOCK3, AFF4, FRY, PTPRO, FMN2, PAK3, TFPI2,
RP11-293B7.1, DMD, GPR179, MAGED4, VPS13D, ARHGEF9, KIF5C, NCAM1, TMEM132B, NFAT5, SPTBN1, SERTAD4BP, WDFY3, SYNE1, CSMD1, CACNA1B, TWIST2, DLGAP2, CELSR2, UNC80, FAM168A, ARHGAP20, PDE4DIP, ARHGAP21, SDC3,
ATP9A, A2M, NRG3, NSMF, AQP10, TANC2, CFAP46, PTPN11, UNC13A, FAT3, NETO1, MAP2, TRIO, LRP1B, NR4A1, SCN3A, SEPTIN3, RP11-556G22.1, BCKDHB, ERBB4, GUCY1A2, PDE8B, SMG1, MAGI2, KIDINS220,
DKK3, RP11-441M10.1, SCG2, XKR4, C4A, MYO5A, PLEC, RNF150, ADCY2, OR13J1, RP11-797H7.1, GOLGA6L3P, CELF2, MTUS2, IQCJ, GRIA2, ERC2, SGIP1, ITFG1, MICAL3, KCNB1, SBF1P1, BTBD8, NEO1, TNR,
LRRTM2, MACF1, DOK6, AFF3, MPRIP, PCDHGB4, SENP3-EIF4A1, FHL1, SLC22A24, AC017028.1, RYR2, INPP4A, JAKMIP1, NPAS2, NPHP4, DLGAP1, PPP2R2B, SAXO1, TRPS1, MAP3K19, CLASP2, CIT, SH3RF3, ARHGAP35, APLP2,
PRKAR1A, PLXDC2, GXYLT1P3, ANK2, PTPRS, AKT3, SZT2, DNAH1, DDX17, SDK1, KSR2, ADGRL3, GABRA2, CPEB4, FOXJ1, CFAP99, HOXA10, GARIN5B, DRC1, TNRC18, LRFN5, MRC2, TAOK1, SARAF, CHD5,
CCDC13, GRM5, ATP2A2, AKAP11, SHC3, NAV3, TTN, RTN4, FAM135B, HTT, PPP1R3A, ADGRB3, CACNG8, PAQR5, SLC22A8, ERICH3, C11orf87, SLC4A10, PEG3, MYO5C, TSPOAP1, CEP170, ABHD2, MSI2, TMOD2,
APP, MEF2C, HERC2, HOMER1, WDR74, USP17L24, USP17L25, USP17L26, RYR3, PCDH10, RAPGEF2, SPEG, BMPR2, ZDHHC23, NR2C2, PCNX1, TTC3, GRIA3, SCN8A, SLC1A1, SYT16, R3HDM1, HYDIN2, ZSWIM8, GPR61

Transcription factor: NR4A3 (nuclear receptor subfamily 4 group A member 3)
